# ZBTB37

Organism: Homo sapiens
Source: miEAA, miRTarBase mature

microRNAs (155):
hsa-let-7a-5p, hsa-let-7b-5p, hsa-let-7c-5p, hsa-let-7d-5p, hsa-let-7e-5p, hsa-let-7f-5p, hsa-let-7g-5p, hsa-let-7i-5p, hsa-miR-106a-5p, hsa-miR-106b-5p, hsa-miR-1178-3p, hsa-miR-124-3p, hsa-miR-1252-5p, hsa-miR-1255a, hsa-miR-1255b-5p, hsa-miR-125b-2-3p, hsa-miR-1273h-5p, hsa-miR-128-3p, hsa-miR-1283, hsa-miR-1289, hsa-miR-129-5p, hsa-miR-133a-3p, hsa-miR-133b, hsa-miR-143-3p, hsa-miR-149-3p,
hsa-miR-153-5p, hsa-miR-15b-3p, hsa-miR-17-5p, hsa-miR-187-5p, hsa-miR-199a-5p, hsa-miR-199b-5p, hsa-miR-202-3p, hsa-miR-20a-5p, hsa-miR-20b-5p, hsa-miR-211-3p, hsa-miR-216a-3p, hsa-miR-221-3p, hsa-miR-222-3p, hsa-miR-27a-3p, hsa-miR-27b-3p, hsa-miR-30b-3p, hsa-miR-30c-1-3p, hsa-miR-30c-2-3p, hsa-miR-3123, hsa-miR-3144-5p, hsa-miR-3175, hsa-miR-3191-3p, hsa-miR-3605-5p, hsa-miR-3606-3p, hsa-miR-3609,
hsa-miR-3611, hsa-miR-3681-3p, hsa-miR-3689a-3p, hsa-miR-3689b-3p, hsa-miR-3689c, hsa-miR-3925-5p, hsa-miR-3927-3p, hsa-miR-3976, hsa-miR-4266, hsa-miR-4294, hsa-miR-4302, hsa-miR-4457, hsa-miR-4458, hsa-miR-4493, hsa-miR-4500, hsa-miR-4506, hsa-miR-4534, hsa-miR-4652-5p, hsa-miR-4683, hsa-miR-4695-5p, hsa-miR-4708-5p, hsa-miR-4728-5p, hsa-miR-4729, hsa-miR-4755-3p, hsa-miR-4770,
hsa-miR-4779, hsa-miR-4796-3p, hsa-miR-4798-5p, hsa-miR-495-3p, hsa-miR-5006-5p, hsa-miR-513b-5p, hsa-miR-5190, hsa-miR-519a-3p, hsa-miR-519b-3p, hsa-miR-519c-3p, hsa-miR-519d-3p, hsa-miR-526b-3p, hsa-miR-548a-5p, hsa-miR-548ab, hsa-miR-548ad-5p, hsa-miR-548ae-5p, hsa-miR-548ah-5p, hsa-miR-548ak, hsa-miR-548am-5p, hsa-miR-548ao-5p, hsa-miR-548ap-5p, hsa-miR-548aq-5p, hsa-miR-548ar-5p, hsa-miR-548as-5p, hsa-miR-548au-5p,
hsa-miR-548av-5p, hsa-miR-548ax, hsa-miR-548ay-5p, hsa-miR-548b-5p, hsa-miR-548bb-5p, hsa-miR-548c-5p, hsa-miR-548d-5p, hsa-miR-548h-5p, hsa-miR-548i, hsa-miR-548j-5p, hsa-miR-548k, hsa-miR-548l, hsa-miR-548o-5p, hsa-miR-548v, hsa-miR-548w, hsa-miR-548y, hsa-miR-5582-5p, hsa-miR-5587-5p, hsa-miR-559, hsa-miR-5680, hsa-miR-5688, hsa-miR-5696, hsa-miR-605-3p, hsa-miR-6088, hsa-miR-6126,
hsa-miR-624-3p, hsa-miR-6514-5p, hsa-miR-6716-5p, hsa-miR-6779-5p, hsa-miR-6780a-5p, hsa-miR-6785-5p, hsa-miR-6788-5p, hsa-miR-6799-5p, hsa-miR-6810-5p, hsa-miR-6812-3p, hsa-miR-6826-3p, hsa-miR-6831-5p, hsa-miR-6832-3p, hsa-miR-6883-5p, hsa-miR-6894-5p, hsa-miR-7-1-3p, hsa-miR-7-2-3p, hsa-miR-7106-5p, hsa-miR-7113-5p, hsa-miR-7154-5p, hsa-miR-744-3p, hsa-miR-7845-5p, hsa-miR-8054, hsa-miR-8055, hsa-miR-8060,
hsa-miR-8082, hsa-miR-887-5p, hsa-miR-890, hsa-miR-93-5p, hsa-miR-98-5p
